V-set immunoregulatory receptor (VSIR)
Therapeutic Target Database, clinical trial target

Gene: VSIR
Synonyms: VISTA; V-set domain-containing immunoregulatory receptor; Stress-induced secreted protein-1; Sisp-1; SISP1; Platelet receptor Gi24; C10orf54
Function: Immunoregulatory receptor which inhibits the T-cell response (PubMed:24691993). May promote differentiation of embryonic stem cells, by inhibiting BMP4 signaling. May stimulate MMP14-mediated MMP2 activation (PubMed:20666777).

Drugs by highest clinical status
Phase 1: JNJ-61610588 (inhibitor); CI-8993; CA-170 (inhibitor)
